Organism: Mus musculus
Source: Gene Ontology annotations
Aspect: molecular function
Evidence codes: IEA electronic annotation

Genes annotated directly: enables, IEA (4):
Dpp7, Hpn, Prcp, Prss16

Further genes annotated to more specific terms (8):
Dpp4, Ctsa, Tpp1, Scpep1, Ace, F11, Tpp2, Cpvl

GO term: serine-type exopeptidase activity
Catalysis of the hydrolysis of a peptide bond not more than three residues from the N- or C-terminus of a polypeptide chain by a catalytic mechanism that involves a catalytic triad consisting of a serine nucleophile that is activated by a proton relay involving an acidic residue (e.g. aspartate or glutamate) and a basic residue (usually histidine).
Identifier: GO:0070008
Parent terms: is a serine-type peptidase activity; is a exopeptidase activity
Child terms with annotated genes: serine-type carboxypeptidase activity (4); tripeptidyl-peptidase activity (4); serine-type aminopeptidase activity (1)
